Disease: primary ciliary dyskinesia 35
Species: Danio rerio
Database: Alliance of Genome Resources disease annotations
Description: A primary ciliary dyskinesia that is characterized by autosomal recessive inheritance with absent outer dynein arms, immotile cilia, variable occurence of laterality defects and recurrent upper and lower respiratory infections and has material basis in homozygous mutation in the TTC25 gene on chromosome 17q21.
Identifier: DOID:0110620
Synonyms: CILD35; ODAD4-RELATED CONDITION; primary ciliary dyskinesia 35 with or without situs inversus
Parent terms: is a primary ciliary dyskinesia
Evidence codes: IEA electronic annotation

Associated genes (1):
- odad4 (outer dynein arm docking complex subunit 4): implicated via orthology, IEA based on ODAD4 (Hsa), Odad4 (Mmu)
